vertebra 6
Danio rerio, ZFIN single-gene phenotypes, by affected structure or process

Vertebra that is posteriorly adjacent to vertebra 5.

Identifier: ZFA:0005348
Parent terms: is a non-Weberian precaudal vertebra
Aspect: zebrafish anatomy

Genes whose perturbation gives this phenotype (1):
- efemp1 (EGF-like fibulin extracellular matrix protein 1): (decreased distance vertebra 7) efemp1<ulg074/ulg074> (AB) ZDB-PUB-240111-10
